GO term: adenosylmethionine decarboxylase activity
Species: Bos taurus
Database: Gene Ontology annotations
Description: Catalysis of the reaction: S-adenosyl-L-methionine + H+ = S-adenosylmethioninamine + CO2.
Identifier: GO:0004014
Synonyms: adenosyl methionine decarboxylase activity
Parent terms: is a carboxy-lyase activity
Aspect: molecular function
Evidence codes: IBA biological aspect of ancestor; IEA electronic annotation

Genes annotated directly (1):
- AMD1 (adenosylmethionine decarboxylase 1): enables, IEA; IBA
